low-density lipoprotein particle
Xenopus tropicalis, Gene Ontology annotations

A lipoprotein particle, rich in cholesterol esters and low in triglycerides that is typically composed of APOB100 and APOE and has a density of 1.02-1.06 g/ml and a diameter of between 20-25 nm. LDL particles are formed from VLDL particles (via IDL) by the loss of triglyceride and gain of cholesterol ester. They transport endogenous cholesterol (and to some extent triglycerides) from peripheral tissues back to the liver.

Identifier: GO:0034362
Synonyms: LDL complex; LDL particle; low-density lipoprotein complex
Parent terms: is a plasma lipoprotein particle
Aspect: cellular component
Evidence codes: IBA biological aspect of ancestor; IEA electronic annotation

Genes annotated directly (1):
- apoc2 (apolipoprotein C-II): part of, IEA

Genes annotated directly: part of, IBA (5):
apoa1, apoa4, apob, apoe, apom
